PMC9399107-41467 2022 32627 MOESM6 ESM.xlsx-20 T-cell Subsets-Gene Name CD8 C1 LEF1 LEF1
Homo sapiens, Enrichr library Rummagene transcription factors

Study: PMC9399107
Set type: gene sets mined from supplementary tables of open-access papers
Resource: https://rummagene.com/

Genes (495):
A1BG, ABLIM1, ABRAXAS1, ACTN1, ADD3, ADPRM, AIF1, AK3, AK5, AKR1B1, AKTIP, ALKBH7, ANP32B, ANTKMT, ANXA2R, AP1M1, APBA2, APBB1, APEX1, ARHGAP45, ARHGEF10, ARL2, ARMH1, ATF7IP2, ATIC,
ATM, ATP5F1A, ATP5MC1, ATP5MG, ATP5MGL, ATP5MJ, ATP6V0E2, BACH2, BCL11B, BEX1, BEX2, BEX3, BEX4, BIN1, BIN2, BNIP3, BTF3, BZW2, C1QBP, CAMK4, CARS1, CCDC57, CCDC85B, CCND3, CCR7,
CCT2, CCT3, CD248, CD27, CD48, CD55, CD79A, CD8A, CD8B, CD8B2, CDC25B, CEBPZOS, CFAP68, CHCHD10, CHMP7, CIAPIN1, CLEC11A, CLNS1A, CNN2, CNPY3, COMMD6, COX4I1, COX6C, COX7C, CPNE2,
CRBN, CRLF3, CTSW, CYB5A, CYFIP2, CYTH4, DAP3, DDT, DDTL, DDX18, DENND2D, DGKA, DGKZ, DNAJC19, DPEP2, DPH5, DSEL, EAPP, ECRG4, EEF1A1, EEF1A1P5, EEF1B2, EEF1D, EEF1G, EEF2,
EGLN2, EIF2A, EIF2D, EIF2S3, EIF2S3B, EIF3D, EIF3E, EIF3F, EIF3G, EIF3H, EIF3K, EIF3L, EIF3M, EIF4B, EIF4EBP3, EIF5A, EIF5AL1, EPHX2, ERP29, ESD, ESYT1, EXOSC5, FAM107B, FAM162A, FAM32A,
FAU, FBL, FBLN5, FBXO32, FCER1G, FCMR, FLT3LG, FNTA, FOXP1, FTL, FXYD7, GCC2, GGNBP2, GIMAP1, GIMAP4, GIMAP5, GIMAP6, GIMAP7, GLRX, GPSM3, GRAP2, GYPC, GZMM, H1-3, H4C1,
H4C11, H4C12, H4C13, H4C14, H4C15, H4C16, H4C2, H4C3, H4C4, H4C5, H4C6, H4C8, H4C9, HADHA, HBB, HBD, HINT1, HMGN3, HNRNPA1, HNRNPA1L2, HNRNPA1L3, HPCAL1, HSBP1L1, HSD17B11, HSPB1,
IFITM2, IFITM3, IGSF8, IL16, IL17RA, IMPDH2, ISYNA1, ITGA6, KIF2A, KLF13, KLF2, KLF3, KLRC4-KLRK1, KLRK1, LAGE3, LBH, LCLAT1, LDHB, LDLRAP1, LEF1, LETMD1, LIMD2, LIME1, LITAF, LRPPRC,
LRRN3, LSM4, LSM5, LSR, LTA4H, LTB, LUC7L3, LY9, MAL, MAML2, MAX, MCUB, METAP1D, MFNG, MICOS13, MKRN1, MKRN4P, MLXIP, MMP28, MRPL3, MRPS18B, MRPS21, MRPS25, MSL3, MT-ATP6,
MT-ATP8, MT-CO2, MT-CO3, MT-CYB, MT-ND1, MT-ND2, MT-ND3, MT-ND4, MT-ND4L, MT-ND5, MT1X, MT2A, MTRFR, MZT2A, MZT2B, NAA16, NACA, NAP1L1, NBEAL1, NCBP2AS2, NDFIP1, NDUFC1, NDUFS2, NELL2, NHP2,
NIFK, NME1-NME2, NME2, NME2P1, NOG, NOP53, NOSIP, NPAT, NPM1, NSA2, NSG1, NSMCE1, NT5E, NUAK2, NUCB2, ORMDL3, OXLD1, OXNAD1, PA2G4, PABPC1, PABPC3, PABPC4, PADI4, PAQR8, PASK,
PCBP2, PCED1B, PCSK1N, PDE3B, PDK1, PECAM1, PFDN5, PHB2, PIK3CD, PIK3IP1, PLAC8, PLEKHA1, PLEKHB1, PNISR, PPA1, PPP1R3E, PRAG1, PRDX6, PRKAR1B, PRMT2, PSIP1, PTPN6, RAB24, RACK1, RASA3,
RASGRP2, RASSF3, RBIS, RCAN3, RCC1, RCSD1, REG4, RETREG1, RGS10, RIC3, RIN3, RIPOR2, RPA2, RPL10A, RPL11, RPL12, RPL13, RPL13A, RPL14, RPL15, RPL17, RPL18, RPL18A, RPL19, RPL21,
RPL22, RPL23, RPL23A, RPL24, RPL26, RPL26L1, RPL27, RPL27A, RPL28, RPL29, RPL3, RPL30, RPL31, RPL32, RPL34, RPL35A, RPL36, RPL36A, RPL37, RPL37A, RPL37AP8, RPL38, RPL39, RPL4, RPL5,
RPL6, RPL7, RPL7A, RPL8, RPL9, RPLP0, RPLP0P6, RPLP1, RPLP2, RPS10, RPS11, RPS12, RPS13, RPS14, RPS15, RPS15A, RPS16, RPS17, RPS18, RPS19, RPS2, RPS20, RPS21, RPS23, RPS24,
RPS25, RPS27, RPS27A, RPS28, RPS29, RPS3, RPS3A, RPS4X, RPS5, RPS6, RPS7, RPS8, RPS9, RPSA, RPSA2, RSAD1, RSL1D1, RSL24D1, RUNX2, S100B, S1PR1, S1PR4, SAMHD1, SATB1, SDCCAG8,
SEC62, SELENOH, SELL, SERINC5, SERPINB6, SFI1, SFXN1, SGF29, SH3YL1, SMDT1, SMIM20, SMPD1, SNRK, SNRPA, SNRPD2, SNRPE, SNRPF, SNRPN, SNURF, SORBS3, SORL1, SPINK2, SPINT2, SREBF1, SRP9,
SRSF5, SRSF8, SSBP1, SSR2, ST13, ST13P4, ST13P5, ST3GAL1, ST6GAL1, STK38, STMN1, STMN3, SYPL1, TATDN1, TBCA, TCEA3, TCF7, TESPA1, TFAM, TGFBR2, THEM4, THYN1, TIMM13, TIMM9, TKT,
TLE4, TLE5, TMEM106B, TMEM123, TMEM18, TMEM204, TMEM243, TMEM256, TMEM63A, TMSB10, TOMM20, TOMM7, TPP2, TPST2, TPT1, TPT1P8, TRAF3IP3, TRAP1, TSPAN32, TSTD1, TTC14, TTC3, TXK, TXN2, TXNIP,
TZMP1, U2AF1L4, UBA52, UBL7, UBTF, UQCRB, UQCRH, UQCRHL, USP11, UXS1, UXT, VIPR1, VPS51, VSIR, XPA, YBX3, ZFAND1, ZNF22, ZNF880, ZRANB2
